Organism: Gallus gallus
Source: Gene Ontology annotations
Aspect: molecular function
Evidence codes: IEA electronic annotation

Genes annotated directly (3):
- DUSP10 (dual specificity phosphatase 10): enables, IEA
- DUSP16 (dual specificity phosphatase 16): enables, IEA
- MAPK14: enables, IEA

GO term: mitogen-activated protein kinase p38 binding
Binding to mitogen-activated protein kinase p38, an enzyme that catalyzes the transfer of phosphate from ATP to hydroxyl side chains on proteins in response to mitogen activation.
Identifier: GO:0048273
Synonyms: MAPK p38 binding
Parent terms: is a mitogen-activated protein kinase binding
